Organism: Homo sapiens
Source: miEAA, GO Annotations indirect mature

microRNAs (125):
- hsa-let-7a-5p
- hsa-let-7c-5p
- hsa-let-7f-5p
- hsa-miR-1-3p
- hsa-miR-1184
- hsa-miR-1203
- hsa-miR-1205
- hsa-miR-1224-5p
- hsa-miR-124-3p
- hsa-miR-1252-5p
- hsa-miR-125a-5p
- hsa-miR-126-3p
- hsa-miR-128-3p
- hsa-miR-132-3p
- hsa-miR-133b
- hsa-miR-1343-5p
- hsa-miR-138-5p
- hsa-miR-140-5p
- hsa-miR-142-5p
- hsa-miR-143-5p
- hsa-miR-145-5p
- hsa-miR-149-5p
- hsa-miR-155-3p
- hsa-miR-155-5p
- hsa-miR-17-3p
- hsa-miR-17-5p
- hsa-miR-181a-5p
- hsa-miR-181b-5p
- hsa-miR-181c-5p
- hsa-miR-1910-5p
- hsa-miR-192-5p
- hsa-miR-199a-5p
- hsa-miR-199b-5p
- hsa-miR-19a-3p
- hsa-miR-19b-3p
- hsa-miR-200c-3p
- hsa-miR-204-5p
- hsa-miR-206
- hsa-miR-21-5p
- hsa-miR-215-5p
- hsa-miR-216a-5p
- hsa-miR-216b-5p
- hsa-miR-217-5p
- hsa-miR-218-5p
- hsa-miR-22-3p
- hsa-miR-221-3p
- hsa-miR-23b-3p
- hsa-miR-24-3p
- hsa-miR-2467-3p
- hsa-miR-26b-5p
- hsa-miR-29a-5p
- hsa-miR-29b-3p
- hsa-miR-29c-3p
- hsa-miR-302b-3p
- hsa-miR-30a-5p
- hsa-miR-30c-5p
- hsa-miR-3149
- hsa-miR-3150a-3p
- hsa-miR-3154
- hsa-miR-3158-5p
- hsa-miR-3175
- hsa-miR-3179
- hsa-miR-331-3p
- hsa-miR-335-5p
- hsa-miR-342-3p
- hsa-miR-34a-3p
- hsa-miR-34a-5p
- hsa-miR-3606-3p
- hsa-miR-3678-3p
- hsa-miR-373-3p
- hsa-miR-381-3p
- hsa-miR-3944-5p
- hsa-miR-4282
- hsa-miR-4474-5p
- hsa-miR-4476
- hsa-miR-449a
- hsa-miR-449b-5p
- hsa-miR-4527
- hsa-miR-4533
- hsa-miR-4536-5p
- hsa-miR-455-3p
- hsa-miR-4667-5p
- hsa-miR-4676-5p
- hsa-miR-4686
- hsa-miR-4700-5p
- hsa-miR-4710
- hsa-miR-4751
- hsa-miR-4756-3p
- hsa-miR-5004-5p
- hsa-miR-5008-3p
- hsa-miR-505-5p
- hsa-miR-513a-3p
- hsa-miR-513c-3p
- hsa-miR-5193
- hsa-miR-520c-3p
- hsa-miR-520h
- hsa-miR-543
- hsa-miR-548at-5p
- hsa-miR-548m
- hsa-miR-575
- hsa-miR-587
- hsa-miR-615-3p
- hsa-miR-6503-5p
- hsa-miR-660-3p
- hsa-miR-671-5p
- hsa-miR-6737-3p
- hsa-miR-675-5p
- hsa-miR-6763-5p
- hsa-miR-6780a-3p
- hsa-miR-6783-5p
- hsa-miR-6825-5p
- hsa-miR-6876-5p
- hsa-miR-6889-3p
- hsa-miR-7-5p
- hsa-miR-7106-5p
- hsa-miR-7157-3p
- hsa-miR-765
- hsa-miR-766-5p
- hsa-miR-7855-5p
- hsa-miR-8089
- hsa-miR-8485
- hsa-miR-874-3p
- hsa-miR-9-5p
- hsa-miR-92a-3p
- hsa-miR-939-5p

microRNA set: protein lysine deacetylase activity (GO:0033558)
